Organism: Arabidopsis thaliana
Source: Gene Ontology annotations
Aspect: biological process
Evidence codes: IBA biological aspect of ancestor; IDA direct assay; IEA electronic annotation; IMP mutant phenotype

Genes annotated directly (12):
- ALMT1 (aluminum-activated malate transporter 1): acts upstream of or within, IMP PMID:23857348
- ALMT6 (aluminum activated malate transporter family protein): acts upstream of or within, IDA PMID:21443686
- AT1G18420 (aluminum activated malate transporter family protein): acts upstream of or within, IMP PMID:30239977
- AT1G25480 (aluminum activated malate transporter family protein): acts upstream of or within, IDA PMID:28874508
- AT1G68600 (aluminum activated malate transporter family protein): involved in, IEA
- DIC2 (dicarboxylate carrier 2): involved in, IBA
- DIC3 (dicarboxylate carrier 3): involved in, IBA
- DiT1 (dicarboxylate transporter 1): involved in, IDA PMID:12154133
- DIT2.1 (dicarboxylate transport 2.1): involved in, IDA PMID:12154133
- DiT2.2 (dicarboxylate transporter 2.2): involved in, IEA
- TDT (tonoplast dicarboxylate transporter): involved in, IEA
- UCP5 (uncoupling protein 5): involved in, IBA

GO term: malate transmembrane transport
A process in which a malate ion is transported across a membrane.
Identifier: GO:0071423
Synonyms: malate membrane transport; transmembrane malate transport
Parent terms: is a malate transport; is a carboxylic acid transmembrane transport
